Gene set: TG(18:0/22:4(7Z,10Z,13Z,16Z)/20:2n6)
Species: Homo sapiens
Database: Harmonizome dataset HMDB Metabolites of Enzymes
Link: http://www.hmdb.ca/metabolites/HMDB45249
Set type: metabolite
Association: protein-metabolite associations by manual literature curation
Measurement: association by literature curation

Genes (34):
- CPT1A (carnitine palmitoyltransferase 1A)
- PNLIPRP2 (pancreatic lipase related protein 2 (gene/pseudogene))
- LIPF (lipase F, gastric type)
- LIPA (lipase A, lysosomal acid type)
- PLB1 (phospholipase B1)
- MOGAT3 (monoacylglycerol O-acyltransferase 3)
- CETP (cholesteryl ester transfer protein)
- APOE (apolipoprotein E)
- CPT1B (carnitine palmitoyltransferase 1B)
- APOA5 (apolipoprotein A5)
- MGLL (monoglyceride lipase)
- PNLIPRP1 (pancreatic lipase related protein 1)
- APOA4 (apolipoprotein A4)
- CPT2 (carnitine palmitoyltransferase 2)
- LPL (lipoprotein lipase)
- LIPG (lipase G, endothelial type)
- P4HB (prolyl 4-hydroxylase subunit beta)
- CEL (carboxyl ester lipase)
- LIPC (lipase C, hepatic type)
- SLC27A1 (solute carrier family 27 member 1)
- MOGAT2 (monoacylglycerol O-acyltransferase 2)
- DGAT1 (diacylglycerol O-acyltransferase 1)
- MOGAT1 (monoacylglycerol O-acyltransferase 1)
- APOC3 (apolipoprotein C3)
- CD36 (CD36 molecule (CD36 blood group))
- APOB (apolipoprotein B)
- PNPLA3 (patatin like domain 3, 1-acylglycerol-3-phosphate O-acyltransferase)
- CES1 (carboxylesterase 1)
- MTTP (microsomal triglyceride transfer protein)
- LIPE (lipase E, hormone sensitive type)
- PNLIP (pancreatic lipase)
- PNPLA4 (patatin like domain 4, phospholipase and triacylglycerol lipase)
- APOA1 (apolipoprotein A1)
- DGAT2 (diacylglycerol O-acyltransferase 2)
